TGW
Homo sapiens, Enrichr library DepMap CRISPR GeneDependency CellLines 2023

Set type: genes whose CRISPR knockout reduces the fitness of a cancer cell line
Resource: https://depmap.org/

Genes (619):
NCKAP1, ZMYM2, MRPS27, MARCHF5, SRRM2, LMTK1, PSMB11, TUBD1, NDUFV2, ARF6, MRPL12, RSAD1, GNG5, LRRC73, CEP135, SLC39A10, MRPL3, SSBP3, GON4L, MYCN, MON2, GFM1, PYGM, MTO1, GOT2,
BARD1, TAFAZZIN, LSM12, NDUFB4, BTAF1, ATP5PO, PDS5A, KMT2D, LDAH, MTRF1L, EEFSEC, KLF16, PPIAL4G, NDUFV1, SDHA, NFE2L3, UXS1, MMGT1, INTS10, RNF181, HAND2, UBE2S, DMRTA2, SAP130, GADD45GIP1,
DHODH, CDC42SE1, MAP1LC3B, PPP6R3, MICOS10, IER3IP1, MRPS28, HECTD1, REST, RILP, INTS4, MRPL19, RGP1, C17orf58, STN1, MRPS15, SLC30A9, KBTBD2, FDFT1, C1orf122, MED15, TCERG1, KLHL11, POLR1G, HAPLN2,
TEFM, DNAJA1, MRPL16, CNBP, SOWAHC, CITED4, NDUFA6, SMG1, MRPS26, THAP3, PHOX2A, OR6C6, GRAP, HSD17B10, RARS2, PNISR, NDUFS7, CEP295, SHLD2, POLG2, EHMT1, ZMYND8, MRPL17, ASCC3, AIFM1,
NSUN4, FDX1, TSC22D2, ZC3H13, SIGLEC11, COA7, ZEB2, VPS29, NDUFS2, WDR44, KNTC1, DPH6, YIPF5, EARS2, YPEL3, GLI1, PIAS1, TM7SF2, TMX2, ZBTB39, FAM50A, RER1, TOR2A, CEP43, RPS2,
NDUFC1, BBLN, NIPBL, COX6B1, FCGR1A, DLD, ITPK1, NDUFAF7, RABIF, BRD7, NAMPT, THOC6, NMNAT1, MTFMT, UBAP2L, WRAP73, EDC4, CORO6, TKT, AQP7, PRRC2A, XRCC2, ATP1B3, MRPS25, USE1,
CEND1, MATR3, H2BC18, OST4, KRTAP9-6, UBE2H, TLX2, NDUFS3, PIK3CA, ATP23, JMJD6, PTMS, CEP350, WASHC5, UBE2O, RPL36A, WARS2, ISL1, DHX30, ATP2C1, PAXIP1, WASHC3, OR1E2, HIC2, MRPS18B,
MYG1, CASC3, HNRNPUL2, INS, SLC25A26, VTI1B, MAP4K2, MRPS9, MED19, SOX9, TRIM9, RPL23A, RPL13A, NAA30, RMI2, NDUFA13, SCNM1, JAZF1, RPRD1B, LCE2C, MRPS6, LDB1, NDUFA3, MRPL47, SINHCAF,
FARS2, TRNAU1AP, MRPS7, LIN28B, LAGE3, SPAG5, ZNF593, BRI3, APC, IMPDH2, TAPT1, BRCA2, CEP97, MBD3, COX10, NDUFB6, IGF2BP1, ACSL4, CUL2, MEAF6, TRMT10C, MRE11, SPTSSA, SNRNP48, WDR83OS,
CNOT7, TWF1, NDUFA8, DROSHA, CIAO2A, JUND, LLPH, CCDC12, PRORP, SVBP, SOX11, VPS4A, KIFBP, SUZ12, EXOC8, RELA, MARCHF6, RPSA, POLG, MED24, CTAGE9, PRUNE1, SMG8, ASB6, NDUFB8,
ZFR, ATP13A1, MAEA, FOXO3B, TTC14, ABRAXAS1, PHOX2B, ADSS2, PDCD6IP, COQ2, MIPEP, CYP27B1, SGPP1, NAA35, FBXL19, FAAP20, KEAP1, SEPSECS, MTMR4, INTS15, EXOC4, LCE1F, COX6C, SRD5A3, COA5,
PPIH, PCNX3, RPL6, SPICE1, NDUFAF3, OTUD5, CDIN1, MIMS1, HEXIM1, DHRS7B, LRRC57, CNN2, ZFPM1, SLC16A1, MTHFD1, PYURF, NDUFB2, MT2A, MED10, VOPP1, RRN3, ARF1, VPS54, MANF, TEDC2,
DCTN1, PRPF39, PUM1, COA6, RPL7L1, PSTK, HIGD2A, CNPY2, GPATCH1, CDK6, CBLL1, NDUFS1, MDH2, IRS2, KIF14, SSBP1, MRPL9, MARCHF9, ZFC3H1, CS, MAP3K11, KRTAP5-1, PIN4, LIN54, PHF12,
PFAS, C2orf68, CLK2, CAND1, COG6, EEF1AKMT3, NR2C2AP, ATXN10, TIMMDC1, BAP1, EMC2, TSPAN31, CEP55, HSF1, PPARGC1B, CNOT2, SUMO2, MRPL44, DARS2, CHTF8, ADAM11, COXFA4, ATP5PF, RNF123, PLEKHM1,
MED7, KRT8, METTL1, RPL21, PRDM10, SPRR1B, COX18, NUTM2A, TBX6, MRPL24, CCDC9, WDR36, NAA38, CYC1, PIGH, SNRPD3, SERINC4, ZNHIT1, DHX35, EED, CTBP2, MINDY2, ZNF217, EEF1A1, STAMBP,
PITRM1, POLR2M, GPI, UBE2F, IPPK, TAF6L, CACNB3, SETDB1, DDN, CEPT1, SLC20A1, PDE12, ATIC, THRAP3, ATP5MG, DICER1, CTRB2, MRPS18C, ANKRD65, MSL1, COMMD3, RIPK3, NUDT16L1, GGTLC1, HSP90AB1,
HOXD9, WDR70, WDR26, TMEM167A, EMC6, PSMF1, TAF5L, MZT2A, EPOP, CIT, MKRN1, IBA57, WAPL, CPD, PRDX2, HARS2, UBE2Q1, RAB7A, TMEM127, EXOC2, PARS2, TADA2B, NPEPPS, METTL17, BRMS1,
ERAL1, UBA6, MRPL14, SCG5, NDUFB1, DPH1, RBM10, FERMT2, CEP131, YWHAZ, PIK3R4, GLUL, MRPS17, SLC25A38, CDKN2AIP, NCLN, COASY, SLC31A1, ELOF1, MRPL50, MAPRE1, SELENOH, SMS, QRSL1, RABGEF1,
MIB1, SLC2A1, FURIN, BAD, LIAS, SMARCD1, HUS1, RILPL2, CCDC74B, DRG1, ARHGAP11A, RFK, CTDNEP1, TWNK, TRAPPC13, KRTAP4-3, GLRX5, VPS16, GATA3, CA5A, NPM1, PC, RHOA, SLC25A51, STIP1,
LENG1, PARL, NDUFB11, RTN4IP1, ASF1A, RPS10, C12orf56, DCAF6, ATP5MC1, TMSB10, ABHD15, HOXC13, NISCH, RING1, AURKAIP1, RNF2, EHMT2, DIP2B, SCYL1, AGAP2, PSMD9, MED25, AARS2, RNF7, NDUFB5,
TYRO3, KMT5B, NUSAP1, PNKP, SLC38A2, NOA1, LIG1, CEP85, INTS14, SETD2, TESMIN, RHOF, TYW1B, TAF13, GART, RPIA, DOT1L, MRPL23, TUBE1, STAG2, TXNRD1, RCOR2, HMGN1, NXT1, COX11,
CKS2, NME2, PYM1, RCC1L, UQCR11, ZFAND5, DNAJC19, UQCC3, EMC4, TSFM, TEN1, MIIP, RNF168, ITGB1, ZBTB12, RAB10, FBLIM1, PCM1, MCMBP, LIMD2, CXXC1, ENPP7, CROCC, KRTAP21-1, STRC,
ANAPC13, TADA2A, CHKA, VPS52, NDUFA2, AGPAT1, REXO2, ATP5ME, ZNF143, FKBP1A, SEPHS2, HOXD11, LARS2, CCDC22, MRPS35, NFATC2IP, TIMM8A, PROCA1, RPUSD4, EMC1, SDHAF1, BLTP2, FPGS, MRPS30, EP300,
FUBP1, COA3, TUBG2, SDHAF2, NDUFAF4, TMEM230, SLC25A5, LACTB, SERF2, YPEL1, MRPL58, RTTN, AP1G2, ANP32E, UBR5, VPS45, RBSN, FLII, UMPS, SMARCA4, SDHB, HNRNPA1, SIVA1, IGF1R, DVL1,
INHBE, TEDC1, MICB, C9orf78, LGALS9B, MT1X, CCDC88B, RPL15, RBM33, KAT2A, COX5B, FH, ARHGEF7, WSB2, FAM229A, RPL35A, ASCL1, MYBL2, PATZ1
